# OTUD5

Organism: Homo sapiens
Source: miEAA, NPInter mature

microRNAs (7):
hsa-miR-223-3p hsa-miR-328-3p hsa-miR-502-5p hsa-miR-339-5p hsa-miR-505-3p hsa-miR-21-3p hsa-miR-590-3p
